Organism: Homo sapiens
Source: DSigDB
Evidence: kinase inhibitor profiling, MRC panel

Targets (29):
- AURKA (aurora kinase A): 4.0% of control activity at 10.00uM
- AURKB (aurora kinase B): 7.0% of control activity at 1.00uM; 4.0% of control activity at 10.00uM
- CAMKK2 (calcium/calmodulin dependent protein kinase kinase 2): 9.0% of control activity at 10.00uM
- CDK2 (cyclin dependent kinase 2): 15.0% of control activity at 1.00uM
- CLK2 (CDC like kinase 2): 11.0% of control activity at 10.00uM
- FGFR1 (fibroblast growth factor receptor 1): 13.0% of control activity at 10.00uM
- FLT1 (fms related receptor tyrosine kinase 1): 3.0% of control activity at 10.00uM
- HIPK2 (homeodomain interacting protein kinase 2): 15.0% of control activity at 10.00uM
- IGF1R (insulin like growth factor 1 receptor): 14.0% of control activity at 10.00uM
- INSR (insulin receptor): 13.0% of control activity at 10.00uM
- JAK2 (Janus kinase 2): 12.0% of control activity at 10.00uM
- MAP3K11 (mitogen-activated protein kinase kinase kinase 11): 8.0% of control activity at 1.00uM; 4.0% of control activity at 10.00uM
- MAP3K7 (mitogen-activated protein kinase kinase kinase 7): 9.0% of control activity at 10.00uM
- MAP3K9 (mitogen-activated protein kinase kinase kinase 9): 12.0% of control activity at 10.00uM
- MAP4K2 (mitogen-activated protein kinase kinase kinase kinase 2): 8.0% of control activity at 10.00uM
- MELK (maternal embryonic leucine zipper kinase): 9.0% of control activity at 1.00uM; 3.0% of control activity at 10.00uM
- MINK1 (misshapen like kinase 1): 7.0% of control activity at 1.00uM; 8.0% of control activity at 10.00uM
- NTRK1 (neurotrophic receptor tyrosine kinase 1): 8.0% of control activity at 10.00uM
- NUAK1 (NUAK family kinase 1): 9.0% of control activity at 10.00uM
- PAK4 (p21 (RAC1) activated kinase 4): 12.0% of control activity at 10.00uM
- PIM1 (Pim-1 proto-oncogene, serine/threonine kinase): 6.0% of control activity at 10.00uM
- PIM3 (Pim-3 proto-oncogene, serine/threonine kinase): 3.0% of control activity at 10.00uM
- PLK1 (polo like kinase 1): 5.0% of control activity at 0.10uM; 6.0% of control activity at 1.00uM; 2.0% of control activity at 10.00uM
- RPS6KA1 (ribosomal protein S6 kinase A1): 14.0% of control activity at 0.01uM; 1.0% of control activity at 0.10uM; 0.0% of control activity at 1.00uM; 2.0% of control activity at 10.00uM
- RPS6KA3 (ribosomal protein S6 kinase A3): 2.0% of control activity at 0.10uM; 4.0% of control activity at 1.00uM; 1.0% of control activity at 10.00uM
- STK26 (serine/threonine kinase 26): 3.0% of control activity at 10.00uM
- STK3 (serine/threonine kinase 3): 7.0% of control activity at 1.00uM; 12.0% of control activity at 10.00uM
- TAOK1 (TAO kinase 1): 8.0% of control activity at 10.00uM
- TEK (TEK receptor tyrosine kinase): 15.0% of control activity at 10.00uM

Compound: BI-D-1870
